Organism: Homo sapiens
Source: Harmonizome dataset Pathway Commons Protein-Protein Interactions
Set type: interacting protein
Association: protein-protein associations from low-throughput or high-throughput protein-protein interaction data
Measurement: association by data aggregation

Genes (16):
- ACVR2A (activin A receptor type 2A)
- ARRB2 (arrestin beta 2)
- BAMBI (BMP and activin membrane bound inhibitor)
- CCN2 (cellular communication network factor 2)
- DYNLT4 (dynein light chain Tctex-type 4)
- ELAVL1 (ELAV like RNA binding protein 1)
- ENG (endoglin)
- GIPC1 (GIPC PDZ domain containing family member 1)
- INHA (inhibin subunit alpha)
- INHBA (inhibin subunit beta A)
- NRP1 (neuropilin 1)
- SDC2 (syndecan 2)
- TGFB1 (transforming growth factor beta 1)
- TGFB2 (transforming growth factor beta 2)
- TGFB3 (transforming growth factor beta 3)
- TGFBR2 (transforming growth factor beta receptor 2)

Gene list: TGFBR3
transforming growth factor, beta receptor III. This locus encodes the transforming growth factor (TGF)-beta type III receptor. The encoded receptor is a membrane proteoglycan that often functions as a co-receptor with other TGF-beta receptor superfamily members. Ectodomain shedding produces soluble TGFBR3, which may inhibit TGFB signaling. Decreased expression of this receptor has been observed in various cancers. Alternatively spliced transcript variants encoding different isoforms have been identified for this gene.[provided by RefSeq, Sep 2010] (NCBI Entrez Gene Database, 7049)
Link: http://www.ncbi.nlm.nih.gov/gene/7049
